Set: endoderm absent WBPhenotype:0000472
Species: Caenorhabditis elegans
Database: WormEnrichr library RNAi Phenotypes WormBase 2018
Set type: genes associated with a phenotype

Genes (17):
apr-1, gsk-3, kin-19, lit-1, mom-2, mom-5, pie-1, plp-1, pop-1, skn-1, sys-1, unc-22, wrm-1, xpo-1, ZK742.3, ZK742.4, ZK742.6
